Organism: Mus musculus
Source: TFLink, small- and large-scale evidence

Targets (52):
- H2ac11 (H2A clustered histone 11)
- Babam2 (BRISC and BRCA1 A complex member 2)
- Prdm14 (PR domain containing 14)
- H2ac13 (H2A clustered histone 13)
- Saxo1 (stabilizer of axonemal microtubules 1)
- Gtf3c6 (general transcription factor IIIC, polypeptide 6, alpha)
- H2bc7 (H2B clustered histone 7)
- H4c1 (H4 clustered histone 1)
- H1f2 (H1.2 linker histone, cluster member)
- Slc17a6 (solute carrier family 17 (sodium-dependent inorganic phosphate cotransporter), member 6)
- Adgra2 (adhesion G protein-coupled receptor A2)
- H1f3 (H1.3 linker histone, cluster member)
- Cdk15 (cyclin dependent kinase 15)
- H3c2 (H3 clustered histone 2)
- Wrap53 (WD repeat containing, antisense to Trp53)
- H2ac4 (H2A clustered histone 4)
- Tomm5 (translocase of outer mitochondrial membrane 5)
- H1f4 (H1.4 linker histone, cluster member)
- Mtf2 (metal response element binding transcription factor 2)
- Fubp3 (far upstream element (FUSE) binding protein 3)
- Cacng2 (calcium channel, voltage-dependent, gamma subunit 2)
- Tnnt1 (troponin T1, skeletal, slow)
- H2ac23 (H2A clustered histone 23)
- H2ac6 (H2A clustered histone 6)
- Rnf213 (ring finger protein 213)
- Ak1 (adenylate kinase 1)
- Foxp1 (forkhead box P1)
- Prc1 (protein regulator of cytokinesis 1)
- Olfm3 (olfactomedin 3)
- Slc6a16 (solute carrier family 6, member 16)
- Dph3 (diphthamine biosynthesis 3)
- H2ac7 (H2A clustered histone 7)
- Mylpf (myosin light chain, phosphorylatable, fast skeletal muscle)
- Dusp9 (dual specificity phosphatase 9)
- Oxnad1 (oxidoreductase NAD-binding domain containing 1)
- Hist1h2ap
- Mtnd1
- H2bc18 (H2B clustered histone 18)
- Tmem191 (transmembrane protein 191)
- Esrrb (estrogen related receptor, beta)
- Eapp (E2F-associated phosphoprotein)
- Rbks (ribokinase)
- Crlf2 (cytokine receptor-like factor 2)
- Wsb2 (WD repeat and SOCS box-containing 2)
- Ppdpf (pancreatic progenitor cell differentiation and proliferation factor)
- H2ac22 (H2A clustered histone 22)
- Etv4 (ets variant 4)
- Tti2 (TELO2 interacting protein 2)
- Mllt6 (myeloid/lymphoid or mixed-lineage leukemia; translocated to, 6)
- H2ac8 (H2A clustered histone 8)
- Ddx59 (DEAD box helicase 59)
- Txnip (thioredoxin interacting protein)

Transcription factor: Rxrg (retinoid X receptor gamma)
